Organism: Macaca mulatta
Source: Gene Ontology annotations
Aspect: biological process
Further genes annotated only to more specific terms: 513
Evidence codes: IBA biological aspect of ancestor; IEA electronic annotation

Genes annotated directly (1):
- MOG (myelin oligodendrocyte glycoprotein): involved in, IEA; IBA

Genes annotated directly: involved in, IBA (39):
- VTCN1 (V-set domain containing T cell activation inhibitor 1)
- ZBTB34 (zinc finger and BTB domain containing 34)
- LITAF (lipopolysaccharide induced TNF factor)
- LITAFD (LITAF domain containing)
- ZBTB17 (zinc finger and BTB domain containing 17)
- ZBTB45 (zinc finger and BTB domain containing 45)
- ZNF572 (zinc finger protein 572)
- ZBTB37 (zinc finger and BTB domain containing 37)
- BCL6 (BCL6 transcription repressor)
- ERMAP (erythroblast membrane associated protein)
- BTN1A1 (butyrophilin subfamily 1 member A1)
- ZBTB33 (zinc finger and BTB domain containing 33)
- ICOSLG (inducible T cell costimulator ligand)
- ZBTB39 (zinc finger and BTB domain containing 39)
- HIC2 (HIC ZBTB transcriptional repressor 2)
- ZBTB26 (zinc finger and BTB domain containing 26)
- ZBTB2 (zinc finger and BTB domain containing 2)
- ZBTB14 (zinc finger and BTB domain containing 14)
- A0A1D5QFT2
- BTN3A3 (butyrophilin subfamily 3 member A3)
- LOC697527 (butyrophilin subfamily 2 member A1-like)
- PATZ1 (POZ/BTB and AT hook containing zinc finger 1)
- ZNF648 (zinc finger protein 648)
- ZBTB25 (zinc finger and BTB domain containing 25)
- ZNF510 (zinc finger protein 510)
- ZNF337 (zinc finger protein 337)
- BTNL8 (butyrophilin like 8)
- ZBTB6 (zinc finger and BTB domain containing 6)
- BCL6B (BCL6B transcription repressor)
- ZBTB12 (zinc finger and BTB domain containing 12)
- ZBTB35 (zinc finger and BTB domain containing 35)
- HHLA2 (HHLA2 member of B7 family)
- LOC723030
- ZBTB20 (zinc finger and BTB domain containing 20)
- LOC720024 (uncharacterized LOC720024)
- LOC106996466
- CD276 (CD276 molecule)
- ZBTB49 (zinc finger and BTB domain containing 49)
- LOC106995642

Genes annotated directly: involved in, IEA (11):
CASP8, CCN4, F11R, IGF2BP1, IGF2BP2, IGF2BP3, LRRC19, LTF, STAT3, TRAF3, ZFPM1

GO term: regulation of cytokine production
Any process that modulates the frequency, rate, or extent of production of a cytokine.
Identifier: GO:0001817
Synonyms: regulation of cytokine anabolism; regulation of cytokine biosynthesis; regulation of cytokine formation; regulation of cytokine synthesis
Parent terms: is a regulation of gene expression; is a regulation of multicellular organismal process
Regulates: regulates cytokine production
Child terms with annotated genes: negative regulation of cytokine production (193); positive regulation of cytokine production (354); regulation of cytokine production involved in immune response (68); regulation of vascular endothelial growth factor production (26); regulation of type I interferon production (106); regulation of chemokine production (66); regulation of granulocyte macrophage colony-stimulating factor production (12); regulation of hepatocyte growth factor production (1); regulation of type II interferon production (72); regulation of interleukin-1 production (79); regulation of interleukin-10 production (37); regulation of interleukin-12 production (36); regulation of interleukin-13 production (14); regulation of interleukin-15 production (1); regulation of interleukin-17 production (28); regulation of interleukin-18 production (2); regulation of interleukin-2 production (38); regulation of interleukin-23 production (8); regulation of interleukin-3 production (1); regulation of interleukin-4 production (20); regulation of interleukin-5 production (11); regulation of interleukin-6 production (100); regulation of interleukin-8 production (67); regulation of type III interferon production (1); regulation of transforming growth factor beta production (17); regulation of granzyme B production (2); regulation of fibroblast growth factor production (2); regulation of cytokine production involved in inflammatory response (47); regulation of glial cell-derived neurotrophic factor production (2); regulation of macrophage colony-stimulating factor production (4); regulation of tumor necrosis factor superfamily cytokine production (115); regulation of endothelin production (1)
